# PMC2955618__F6

Organism: Homo sapiens
Source: Harmonizome dataset PFOCR Pathway Figure Associations 2023
Set type: pathway

Runx2-regulated cancer-related gene network (Pathway Figure Optical Character Recognition, )

Genes (76):
- CDCA7 (cell division cycle associated 7)
- RGS2 (regulator of G protein signaling 2)
- SMAD6 (SMAD family member 6)
- ATF3 (activating transcription factor 3)
- ACHE (acetylcholinesterase (Yt blood group))
- BAMBI (BMP and activin membrane bound inhibitor)
- PRKCD (protein kinase C delta)
- THBS1 (thrombospondin 1)
- PTGER4 (prostaglandin E receptor 4)
- PGC (progastricsin)
- DMBT1 (deleted in malignant brain tumors 1)
- ITIH4 (inter-alpha-trypsin inhibitor heavy chain 4)
- POLE2 (DNA polymerase epsilon 2, accessory subunit)
- TFPI (tissue factor pathway inhibitor)
- HIPK2 (homeodomain interacting protein kinase 2)
- RUNX1 (RUNX family transcription factor 1)
- LYAR (Ly1 antibody reactive)
- GJB2 (gap junction protein beta 2)
- MT1X (metallothionein 1X)
- AACS (acetoacetyl-CoA synthetase)
- GBP2 (guanylate binding protein 2)
- SIDT2 (SID1 transmembrane family member 2)
- LCN2 (lipocalin 2)
- GRIN3A (glutamate ionotropic receptor NMDA type subunit 3A)
- SPHK1 (sphingosine kinase 1)
- MAFB (MAF bZIP transcription factor B)
- NPTX2 (neuronal pentraxin 2)
- STS (steroid sulfatase)
- VEGFA (vascular endothelial growth factor A)
- NKX3-1 (NK3 homeobox 1)
- HTRA1 (HtrA serine peptidase 1)
- SNAI2 (snail family transcriptional repressor 2)
- SLC40A1 (solute carrier family 40 member 1)
- RUNX2 (RUNX family transcription factor 2)
- MMP13 (matrix metallopeptidase 13)
- SLC16A3 (solute carrier family 16 member 3)
- ALCAM (activated leukocyte cell adhesion molecule)
- VTCN1 (V-set domain containing T cell activation inhibitor 1)
- PMAIP1 (phorbol-12-myristate-13-acetate-induced protein 1)
- NES (nestin)
- LOXL4 (lysyl oxidase like 4)
- EPHX1 (epoxide hydrolase 1)
- RUNX3 (RUNX family transcription factor 3)
- ST14 (ST14 transmembrane serine protease matriptase)
- TM4SF1 (transmembrane 4 L six family member 1)
- IL3 (interleukin 3)
- VRK1 (VRK serine/threonine kinase 1)
- CST7 (cystatin F)
- TNFSF10 (TNF superfamily member 10)
- PTGS1 (prostaglandin-endoperoxide synthase 1)
- E2F2 (E2F transcription factor 2)
- MYC (MYC proto-oncogene, bHLH transcription factor)
- SPSB1 (splA/ryanodine receptor domain and SOCS box containing 1)
- GDF15 (growth differentiation factor 15)
- NR2F1 (nuclear receptor subfamily 2 group F member 1)
- TOB1 (transducer of ERBB2, 1)
- CSF2 (colony stimulating factor 2)
- LRP8 (LDL receptor related protein 8)
- SPDEF (SAM pointed domain containing ETS transcription factor)
- SHBG (sex hormone binding globulin)
- SKP2 (S-phase kinase associated protein 2)
- DLG2 (discs large MAGUK scaffold protein 2)
- GMNN (geminin DNA replication inhibitor)
- CLGN (calmegin)
- SLPI (secretory leukocyte peptidase inhibitor)
- PSMC3IP (PSMC3 interacting protein)
- CEBPA (CCAAT enhancer binding protein alpha)
- MERTK (MER proto-oncogene, tyrosine kinase)
- EZH2 (enhancer of zeste 2 polycomb repressive complex 2 subunit)
- SMAD3 (SMAD family member 3)
- CDC6 (cell division cycle 6)
- TGM2 (transglutaminase 2)
- BARD1 (BRCA1 associated RING domain 1)
- CD82 (CD82 molecule)
- CTDSPL (CTD small phosphatase like)
- EDN2 (endothelin 2)

Study: PMC2955618
Link: https://pfocr.wikipathways.org/figures/PMC2955618__F6.html
